Organism: Mus musculus
Source: miEAA, GO Annotations indirect mature

microRNAs (111):
- mmu-miR-105
- mmu-miR-1199-5p
- mmu-miR-1258-5p
- mmu-miR-125a-3p
- mmu-miR-129-1-3p
- mmu-miR-129-2-3p
- mmu-miR-129-5p
- mmu-miR-130a-3p
- mmu-miR-130b-3p
- mmu-miR-133a-3p
- mmu-miR-134-5p
- mmu-miR-136-5p
- mmu-miR-144-3p
- mmu-miR-146a-3p
- mmu-miR-148a-3p
- mmu-miR-149-5p
- mmu-miR-150-5p
- mmu-miR-152-3p
- mmu-miR-17-5p
- mmu-miR-181a-5p
- mmu-miR-186-5p
- mmu-miR-18a-5p
- mmu-miR-19a-3p
- mmu-miR-19b-3p
- mmu-miR-205-5p
- mmu-miR-20a-5p
- mmu-miR-214-3p
- mmu-miR-216a-5p
- mmu-miR-217-5p
- mmu-miR-21a-5p
- mmu-miR-23a-5p
- mmu-miR-24-3p
- mmu-miR-26a-5p
- mmu-miR-26b-5p
- mmu-miR-291a-3p
- mmu-miR-294-3p
- mmu-miR-295-3p
- mmu-miR-297a-5p
- mmu-miR-297b-5p
- mmu-miR-297c-5p
- mmu-miR-301a-3p
- mmu-miR-301b-3p
- mmu-miR-302a-3p
- mmu-miR-302b-3p
- mmu-miR-302d-3p
- mmu-miR-3061-5p
- mmu-miR-3064-5p
- mmu-miR-3069-3p
- mmu-miR-3085-3p
- mmu-miR-3093-3p
- mmu-miR-3095-3p
- mmu-miR-3098-5p
- mmu-miR-30e-5p
- mmu-miR-3100-5p
- mmu-miR-3110-5p
- mmu-miR-324-3p
- mmu-miR-329-3p
- mmu-miR-335-3p
- mmu-miR-340-5p
- mmu-miR-342-3p
- mmu-miR-344d-3p
- mmu-miR-344e-3p
- mmu-miR-3470a
- mmu-miR-3473a
- mmu-miR-3473d
- mmu-miR-362-3p
- mmu-miR-363-5p
- mmu-miR-365-3p
- mmu-miR-369-3p
- mmu-miR-374b-5p
- mmu-miR-377-3p
- mmu-miR-3968
- mmu-miR-410-3p
- mmu-miR-450b-3p
- mmu-miR-466f-3p
- mmu-miR-466f-5p
- mmu-miR-466h-5p
- mmu-miR-466j
- mmu-miR-466l-3p
- mmu-miR-466m-5p
- mmu-miR-466q
- mmu-miR-467f
- mmu-miR-484
- mmu-miR-486a-5p
- mmu-miR-494-3p
- mmu-miR-499-5p
- mmu-miR-5107-5p
- mmu-miR-5125
- mmu-miR-5127
- mmu-miR-532-3p
- mmu-miR-541-5p
- mmu-miR-5626-3p
- mmu-miR-568
- mmu-miR-592-5p
- mmu-miR-669b-5p
- mmu-miR-669c-3p
- mmu-miR-669m-5p
- mmu-miR-669n
- mmu-miR-672-3p
- mmu-miR-674-5p
- mmu-miR-686
- mmu-miR-687
- mmu-miR-696
- mmu-miR-6998-3p
- mmu-miR-7018-5p
- mmu-miR-7025-5p
- mmu-miR-721
- mmu-miR-7220-5p
- mmu-miR-758-3p
- mmu-miR-7b-5p
- mmu-miR-9-5p

microRNA set: synapse maturation (GO:0060074)
